NFS1
Homo sapiens, Harmonizome dataset Pathway Commons Protein-Protein Interactions

NFS1 cysteine desulfurase. Iron-sulfur clusters are required for the function of many cellular enzymes. The proteins encoded by this gene supply inorganic sulfur to these clusters by removing the sulfur from cysteine, creating alanine in the process. This gene uses alternate in-frame translation initiation sites to generate mitochondrial forms and cytoplasmic/nuclear forms. Selection of the alternative initiation sites is determined by the cytosolic pH. The encoded proteins belong to the class-V family of pyridoxal phosphate-dependent aminotransferases. Alternatively spliced transcript variants have been described. [provided by RefSeq, Nov 2010] (NCBI Entrez Gene Database, 9054)

Link: http://www.ncbi.nlm.nih.gov/gene/9054
Set type: interacting protein
Association: protein-protein associations from low-throughput or high-throughput protein-protein interaction data
Measurement: association by data aggregation

Genes (25):
ABL1, ATG13, C9orf72, FYN, GRB2, HDAC5, HNRNPA2B1, HSBP1, LONP2, MAP4, MAX, MOCS3, MYC, PLK1, RB1CC1, SH3GL1, SLC25A28, SLC25A37, SMCR8, TAF1, TRIM33, UBC, ULK1, WASHC3, WDR41
